GOBP_UNSATURATED_FATTY_ACID_METABOLIC_PROCESS
Mus musculus, MSigDB 2026.2.Mm, GO biological process

unsaturated fatty acid metabolic process

Exact source: GO:0033559

Members (158):
Tbxas1, Gpx1, Cyp2a12, Cyp4a29, Ptgds, Akr1c20, Cyp2c70, Gsta1, Cyp2j6, Pnpla8, Akr1c21, Cyp2c40, Comt, Prxl2b, Fads2b, Cyp2c65, Fabp1, Ces2h, Alox12, Fads1, Pla2g4a, Gstm1, Cyp4a30b, Cyp4a31, Scd4,
Cyp2d22, Cyp2d9, Cyp2c38, Cyp2j13, Cyp2b9, Edn1, Cyp2a4, Fabp5, Cyp2c66, Ephx2, Akr1c12, Elovl2, Cyp2j8, Ahr, Atp6v1b1, Pla2g4f, Cyp2j7, Ptges2, Decr2, Alox12b, Cyp4f40, Fads3, Alox5, Elovl1, Acox1,
Sco1, Ptges3, Alox8, Hpgds, Ephx1, Pdpn, Cyp2s1, Ces2a, Pla2g10, Akr1c19, Scd2, Pibf1, Gstp3, Cyp2j12, Akr1c6, Cyp4a10, Cyp2c69, Gstp1, Sirt1, Akr1cl, Cyp4a12b, Ptges, Mif, Scd3, Edn2,
Cyp2j5, Avp, Ptgs1, Akr1b7, Cyp1b1, Gstm7, Cyp2c68, Armc5, Akr1b1, Ptgr2, Gstp2, Cyp2d26, Sigmar1, Ptgis, Pla2g2f, Cyp2a5, Ces2b, Elovl5, Daglb, Plaa, Cyp2d34, Cyp4f18, Mapk9, Cyp2f2, Cyp2c55,
Hpgd, Cyp2c54, Elovl7, Sphk1, Dagla, Alox15, Cyp2t4, Avpr1a, Gpx4, Ces2g, Ptges3l, Pla2g3, Cthrc1, Aloxe3, Cyp2c39, Scp2, Tnfrsf1a, Akr1c13, Abcd2, Cyp2b23, Cyp2d11, Mgst3, Cyp2j11, Cyp4a12a, Anxa1,
Cyp2c67, Cyp2b19, Cyp2e1, Cyp2c23, Cyp2c37, Cyp4a14, Cyp2d10, Cyp1a2, Alox12e, Scd1, Cyp2b10, Cyp2j9, Akr1c14, Mgll, Cyp2c29, Cd74, Abcd1, Ces2c, Cyp4a32, Elovl4, Akr1c18, Ces2e, Ptgs2, Fads2, Ces2f,
Ptgr1, Cyp4f15, Il1b, Cyp2c50, Cyp4f14, Cyp2u1, Elovl3, Elovl6
